Organism: Rattus norvegicus
Source: Gene Ontology annotations
Aspect: biological process
Evidence codes: ISO sequence orthology; ISS sequence or structural similarity

Genes annotated directly (1):
- Oma1 (OMA1 zinc metallopeptidase): involved in, ISS; ISO

Further genes annotated to more specific terms (3):
Adck1, Micu1, Pink1

GO term: regulation of cristae formation
Any process that modulates the frequency, rate or extent of cristae formation.
Identifier: GO:1903850
Parent terms: is a regulation of mitochondrion organization
Regulates: regulates cristae formation
Child terms with annotated genes: positive regulation of cristae formation (3)
